# hereditary spastic paraplegia 30A

Organism: Drosophila melanogaster
Source: Alliance of Genome Resources disease annotations
Evidence codes: IEA electronic annotation

A hereditary spastic paraplegia 30 that has material basis in heterozygous mutation in the KIF1A gene on chromosome 2q37.

Associated genes (1):
- unc-104 (uncoordinated-104): implicated via orthology, IEA based on KIF1A (Hsa)

Identifier: DOID:0070647
Synonyms: autosomal dominant spastic paraplegia 30; autosomal dominant spastic paraplegia 30A; spastic paraplegia 30A; SPG30A
Parent terms: is a autosomal dominant disease; is a hereditary spastic paraplegia 30
